Organism: Homo sapiens
Source: Human Phenotype Ontology gene annotations

Genes with this phenotype in their diseases (6):
- CHN1 (chimerin 1): Duane retraction syndrome (ORPHA:233, frequent)
- MAFB (MAF bZIP transcription factor B): Duane retraction syndrome (ORPHA:233, frequent); Duane retraction syndrome 3 with or without deafness (OMIM:617041)
- MYMK (myomaker, myoblast fusion factor): Carey-Fineman-Ziter syndrome (ORPHA:1358, very frequent)
- MYMX (myomixer, myoblast fusion factor): Carey-Fineman-Ziter syndrome (ORPHA:1358, very frequent)
- ROBO3 (roundabout guidance receptor 3): gaze palsy, familial horizontal, with progressive scoliosis 1 (OMIM:607313, 1/2)
- SALL4 (spalt like transcription factor 4): Duane retraction syndrome (ORPHA:233, frequent); Duane-radial ray syndrome (OMIM:607323)

Phenotype: Impaired ocular abduction
An impaired ability of the eye to move in the outward direction (towards the side of the head).
Identifier: HP:0000634
Parent terms: is a Abnormality of ocular abduction
